negative regulation of endothelial cell differentiation
Rattus norvegicus, Gene Ontology annotations

Any process that stops, prevents, or reduces the frequency, rate or extent of endothelial cell differentiation.

Identifier: GO:0045602
Synonyms: down regulation of endothelial cell differentiation; down-regulation of endothelial cell differentiation; downregulation of endothelial cell differentiation
Parent terms: is a negative regulation of epithelial cell differentiation; is a regulation of endothelial cell differentiation
Regulates: negatively regulates endothelial cell differentiation
Child terms with annotated genes: negative regulation of blood vessel endothelial cell differentiation (1); negative regulation of endothelial cell development (3)
Aspect: biological process
Evidence codes: IMP mutant phenotype; ISO sequence orthology

Genes annotated directly (3):
- Tgfbr1 (transforming growth factor, beta receptor 1): involved in, IMP PMID:17450384
- Id1 (inhibitor of DNA binding 1): involved in, IMP PMID:20830586
- Vhl (von Hippel-Lindau tumor suppressor): acts upstream of or within, ISO

Genes annotated directly: involved in, ISO (7):
- Acvrl1 (activin A receptor like type 1)
- Dsg2 (desmoglein 2)
- Jag1 (jagged canonical Notch ligand 1)
- Mir1 (microRNA 1)
- Mir1a-1 (microRNA 1a-1)
- Notch4 (notch receptor 4)
- Zeb1 (zinc finger E-box binding homeobox 1)

Further genes annotated to more specific terms (4):
Foxj2, S1pr3, Rhob, Vegfa
